Organism: Mus musculus
Source: Gene Ontology annotations
Aspect: biological process
Evidence codes: IDA direct assay; IEA electronic annotation; IMP mutant phenotype; ISO sequence orthology

Genes annotated directly (6):
- Angptl3 (angiopoietin-like 3): involved in, IMP PMID:19542565; IEA; ISO
- Angptl4 (angiopoietin-like 4): involved in, IMP PMID:19542565; IEA; ISO
- Apoa1 (apolipoprotein A-I): involved in, IEA; ISO
- Apoa2 (apolipoprotein A-II): involved in, IEA; ISO
- Apoc3 (apolipoprotein C-III): involved in, ISO
- Nr1h4 (nuclear receptor subfamily 1, group H, member 4): acts upstream of or within, IDA (occurs in liver) PMID:27471003; ISO (has input Mttp; has input Nr0b2; has input Pla2g12b) PMID:27471003

GO term: negative regulation of very-low-density lipoprotein particle remodeling
Any process that decreases the rate, frequency or extent of very-low-density lipoprotein particle remodeling. Very-low-density lipoprotein particle remodeling is the acquisition, loss or modification of a protein or lipid within a very-low-density lipoprotein particle, including the hydrolysis of triglyceride by hepatic lipase or lipoprotein lipase and the subsequent loss of free fatty acid.
Identifier: GO:0010903
Synonyms: negative regulation of very-low-density lipoprotein particle remodelling; negative regulation of VLDL remodeling; negative regulation of VLDL remodelling
Parent terms: is a regulation of very-low-density lipoprotein particle remodeling; is a negative regulation of cellular component organization; is a negative regulation of multicellular organismal process
Regulates: negatively regulates very-low-density lipoprotein particle remodeling
